Organism: Mus musculus
Source: miEAA, miRTarBase mature

microRNAs (5):
mmu-miR-30e-5p, mmu-miR-466d-5p, mmu-miR-466i-5p, mmu-miR-466k, mmu-miR-466l-5p

microRNA set: Igsf11
